# DLX6 (distal-less homeobox 6)

Organism: Homo sapiens
Source: ChIP-Atlas target genes
Method: ChIP-seq peaks within 1 kb of the transcription start site, averaged over public experiments; at most 1,000 genes are listed

Genes ranked by mean peak score (1000):
RTN4IP1, QRSL1, MTRNR2L8, NPAS4, MTRNR2L2, IQSEC3, XKR7, RPF1, CASP4, PEF1, SLC7A6, LNX1, KRTAP3-1, C6orf163, CMKLR2, NKIRAS1, SLC7A9, BRD4, CELSR3, PPIL1, LOX, SOS2, HSD17B4, HTR5A, MYLK3,
EIF2B5, TMEM9, FOXJ3, TREML1, DLG2, PPP1R42, SCAND3, SLC45A4, PKIB, DOP1A, SYNPO2L, CSGALNACT1, AOPEP, GRAMD2B, L1CAM, C1orf105, CFAP69, VNN3P, CPLX2, RABGGTB, FADS1, RGL1, GLRA1, INSL4, RAB37,
MREG, RANBP3, AMBP, LSM14A, CRISPLD2, MPP4, SH2D4A, EDEM2, LMO7, CCDC141, RBM25, ERP27, CHGB, PDCL, SUPT7L, SLC4A1AP, OR5H14, RSU1, FREM2, PCCB, TARS1, NPHP1, RBL2, GALK2, DMC1,
RABGAP1L, GPR68, YJU2, FGD4, ALG10, EIF3F, RPL13A, BRCA1, STS, MPP1, ZNF641, PPARD, CCDC59, ABCA4, SLC25A21, COPS2, ZNF614, MS4A3, PALB2, DCTN5, BAIAP2, MOB4, CSGALNACT2, BARHL1, POLR1H,
OLFML1, PTK2, PIK3C2A, CWC22, SCRT1, MBIP, APOL3, NEK1, CDC14B, CCR5, JAML, CD53, EPHA10, HOATZ, BTG4, SLC39A6, WDR74, SLC16A7, ZNF566, TENM3, PLAAT5, DENND2A, ZSWIM2, TEX2, DGKD,
YAE1, ZBED8, LOC644090, POLR3B, ARNT, EHMT2, C2, CSRNP1, TIGD2, PLCD4, TMEM52B, OGDHL, CFLAR, EXPH5, CYSLTR2, SPINK4, GOLGA8B, ADAR, LYN, TLK1, MFSD12, ANKRD1, VGLL4, FRMD3, ADGRF4,
DTD2, SRRM2, NIPSNAP1, ALDH3B2, RNF43, TRIM38, GATA6, WIPF1, TXLNA, SERPINB7, MRPL55, ANXA3, PPP1R9A, ZC3H12D, UGP2, SLC10A6, CAV1, ARHGAP45, KHSRP, CENPH, DNMBP, KCNK12, CLDN14, NSFL1C, ATF3,
TBC1D9, GALNT11, RIF1, CLEC1A, RBM45, PDGFB, AASS, USP1, MAPRE2, AKAP1, SPATA2, TACO1, TMCC1, IFNAR2, OSR2, GTF2H4, GBP4, BANP, RTTN, RPL27, SMPDL3A, SLC41A3, PUS7L, IRAK4, TCFL5,
CCNL1, DACT2, INPP4B, SYTL5, SNAP25, SRPK2, MORC4, CSF1R, NPPB, MTF2, KIFC3, EDNRB, BIN1, NAGK, SULT1A1, CRPPA, VPS33B, RGR, ALKBH5, NTSR2, COX16, KDM3A, ARID5B, SLC1A5, DNMT3A,
COPS7A, PTGES, CSTF1, AURKA, EAPP, CCT8, MAPK8IP2, HEATR5B, GPATCH11, HES3, MGST1, LHFPL5, GALNT2, WT1, RHOH, ITPRIP, H4C6, ALG10B, ERVW-1, EIF3E, CSF2RA, FAM107B, KRTAP2-2, SST, NEDD4L,
CEP120, FBXW7, TNFAIP3, ZNG1E, ADAP2, SIRT4, UNC80, FBXW12, TM4SF20, ZMYM6, CHCHD5, ZNF117, PGF, RPL38, FDX1, CORO1C, ZG16B, SULT6B1, CEBPZOS, SPAG17, SCRT2, LAPTM4A, SMUG1, MARCHF4, POLR2J3,
ZNG1C, ACOT1, SLX4IP, ALDH3A2, NME1-NME2, NME1, CUX1, SYDE1, EID2, TTI2, ZNF587, MMP24, ZSCAN31, HARS2, HARS1, TTC21B, ACYP2, SGCB, SF3B4, OSBPL6, IPO4, SMG5, ENKUR, CGB5, ACOT2,
PAPPA2, TOMM40, SERPINE2, GNA12, SMG8, DNAJC15, CHRNB2, TANK, CHRM1, SLC25A16, NDUFAF1, IL7R, ABCA8, ING2, PSMC5, FTSJ3, TRIM22, BZW2, STON1-GTF2A1L, SNX27, CPVL, MRPL44, ENTPD1, SRRM3, PPM1L,
PTPRN, RBM28, KATNA1, GBE1, SLC12A5, METTL5, NUF2, LARP1B, SPOP, PIP4P2, WDR36, VGF, TRIM16L, SLC8A3, FAM89A, TRMT61B, CGB3, ZNF501, ANK1, YTHDF2, ZNG1F, PEX3, NRK, KRTAP4-9, GDAP1L1,
ADAT2, ANAPC15, ATG9B, MAD2L1BP, ATOSA, PGC, SGK1, PSMB8, GTF3C3, ZFP37, SLC33A1, PRMT5, PRKCZ, HTRA4, DIO2, ATP2B1, OR7C2, MGAT4A, HERC4, DHDDS, HPCAL1, UBB, BCAR3, SUCLA2, GPRC5A,
TUT1, STAT3, BFSP1, ARHGEF3, ZNF444, CGA, C22orf31, C20orf141, MRPL1, LEMD2, NCOA7, OGA, NT5C2, KDM4A, EMC4, CSNK1E, CDK5RAP1, CLN6, PTCD3, POLR1A, H4C4, NMRAL1, HMOX2, TGIF1, NLRP3,
LRPAP1, CALD1, PSME4, GSTCD, ARHGDIB, LIMA1, APMAP, NUP35, TLE3, DRC8, ZNF350, POLG, KANSL3, SYNGR1, SLC39A3, C2CD5, MDM4, TRIML2, HRH1, RAPGEF2, ZSCAN4, POLDIP3, OGT, EIF5A2, SLC7A7,
EHBP1, PNN, CCDC174, PPIL3, NIF3L1, NDUFAF5, ESF1, FBXO32, ZNF221, TRPC4AP, EIF3D, PHLDB2, MPI, DCAF5, VWC2L, H4C12, GTF2H3, GLDN, EIF2B1, CDK12, CAMK2D, TMEM68, TGS1, STMN3, SLC28A3,
SLC25A26, CSDE1, LRP2BP, RAB3B, NUTM2G, KLHL2, DLAT, ABCA12, POGK, SLC8A1, PAXBP1, GTPBP2, WDR43, STAT6, RCAN1, BICD1, RIOX1, HAL, ELMOD2, HSPB7, HNF4G, CSRP1, ANTXR2, HEATR5A, STAT1,
ZNF331, CEP78, SH3BP4, NOCT, SSR3, PNPT1, LDHA, ACACB, RPF2, RAB33B, AMD1, ZNF570, RESF1, LDAH, MRPS18C, HELQ, BCAS2, NRBP1, CHN2, SLC7A6OS, PRMT7, KDM5C, GDF5, CEP250, SLC1A3,
RABGGTA, NUTM2F, KMT5C, SPRR2G, CHRM4, CEP295, SFTPD, CWC25, AURKAIP1, CREBL2, VTA1, TOE1, NMBR, MUTYH, CYFIP1, CRTC3, WWOX, LSG1, HPCA, CCDC92B, SCGN, PRORP, PPP2R3C, ARHGAP18, NOL12,
GRAMD1C, DGKB, CYB5R4, TTC31, RAB17, VKORC1, SNRPC, INTS5, TNFAIP8, RPL24, HEG1, ABLIM1, HMCN1, S100A13, PPIP5K2, LYPD6B, GIN1, CHTOP, ARID1B, TRAPPC12, NXT2, PLCH1, N4BP2L2, LAPTM4B, SF3B5,
ATF7IP, MRTFA, MPP7, PLEKHM3, RWDD1, TM9SF4, CLCN5, UTP3, MSL2, ICAM1, MAGI1, TMX2, MED19, LSMEM1, ZNHIT3, LEMD3, CRY1, AARS2, TMPRSS12, SEC62, SEMA3C, KIF3B, TMEM126A, SNX15, FERMT1,
IRF9, CFTR, ARL6IP1, CLCN4, CDIP1, CAPG, ST3GAL4, CREM, MIGA2, LYZL2, LRRC59, CRYGC, MRPS14, PAAF1, TFEC, SLC26A7, PCTP, NSUN6, PLS1, ZNF799, NBR1, IDH1, TRMT2A, SNX17, RANBP1,
R3HDM2, GPT2, EIF2B4, CYTH1, CTDSP1, CGB1, SPRR3, NFE2L2, MTIF2, IARS1, NRL, FGA, TRIM62, DENND4A, PSMD9, MRPS24, HPD, RGPD5, GRM1, OARD1, NFYA, USF1, FMN1, CBFA2T2, ZBTB40,
TMA16, CCN2, SMC3, CCDC88A, RGPD6, CGB2, AATF, FAT2, PRDX1, RPL6, FYB2, ATAD3B, XCR1, UBXN4, ELAVL2, RNF130, PTCHD4, PSMC1, RPS6, MICA, POLR3E, MGAT5B, TFDP2, RPL22, DNAJC6,
CD99, ZSCAN20, ZMYND11, NEK9, BCL6, NNMT, MTUS1, MGST3, CMTR2, SNRPB, PET117, LATS1, KAT14, ITGB6, THUMPD1, CPT2, TTC39C, TMCO6, RNF144B, BMPR1A, PGAM1, THAP1, SMIM13, RNF34, PPP6R1,
SLC60A2, LRRTM2, CYB5R2, CTNNA1, PFDN4, FRA10AC1, ANKRD36C, PHLDA1, FAM227B, DTWD1, H4C3, ECH1, AGK, TMEM101, GTF2A2, TSLIG3B, EVI5, TMEM230, AP3S1, RAB3C, PIGBOS1, PIGB, ODC1, NRM, CXXC1,
PSMF1, POU5F1, ELMO3, HEMK2, AP3S2, TNRC6A, SLC2A14, KNL1, FAXC, VPS8, KBTBD2, ZNF609, TMEM245, SOWAHB, KRTAP4-12, SUGT1, WWTR1, MRPS22, SOX5, NEBL, P2RX6, DSC2, ZNF76, C12orf57, TIGD1,
EIF4E2, SEC14L1, P2RX7, ATL2, ACTBL2, ZNF43, FBL, IKZF3, ANKS4B, WDPCP, SLC39A1, MDH1, UEVLD, PACSIN2, CHD6, AMACR, PTPRS, MAT2B, ERCC1, ZNF385B, WBP1L, GRIA2, DCAF11, GAPDH, ADIPOR1,
SF3A3, RHOBTB2, VEPH1, SPRY1, WSB1, DAW1, ZNF846, SEPSECS, LIG3, HSD3B1, SLC7A11, VPS29, RAD9B, NUP153, EEF1AKMT1, ALDH7A1, SERPINE1, ZCRB1, TBK1, PPHLN1, ARHGEF6, ADAM8, GADD45A, PMS2, LAP3,
AIMP2, LMCD1, KCTD17, SRPRA, RAD50, KAZN, CRISPLD1, TDRP, ABCC6, ERCC3, PSMD8, NRSN1, NHLRC1, COPB2, YARS1, TMEM181, SRI, S100PBP, RAB5IF, TMED7-TICAM2, TMED7, STX16, SLC25A36, RMND5A, PGBD5,
PDE4A, FER, VWA5A, NOP16, HIGD2A, HAT1, CTH, ZMPSTE24, SMARCD2, PPFIBP2, ANKRD36, ZBTB45, RIC8B, BRD3, CLN5, ZSCAN12, NEURL2, NEDD8-MDP1, NEDD8, GMPR2, CTSA, C1QTNF7, SYNPO, AGXT, WTAP,
TAP1, SOD2, STX18, METTL9, BRAP, ACAD10, SEL1L, KLF11, MED23, COMMD4, ABCF1, THUMPD3, LMO2, FASTKD1, CST5, RASGRP3, TJP1, PTPRD, ERLN, PNISR, INTS12, FHDC1, COPS4, EXOSC9, DUS2,
DDX28, RBBP5, UBFD1, FJX1, EARS2, TMEM167B, DPY19L4, ZNFX1, SEZ6L2, ASPHD1, CASQ1, PMVK, PCNX4, ILF2, GPCPD1, C11orf42, MRPL58, DST, BEND6, SPATA22, ZNF587B, HACL2, CLDN18, TMEM186, RALGAPA2,
PMM2, PLXNB2, KRTAP2-3, CCNT1, ZNF611, COQ5, ARHGAP24, SCAMP1, MNAT1, IL15RA, PTPN11, MDC1, ZNF343, HNMT, CENPM, ASNSD1, ASDURF, ZNF784, TCERG1, PLGRKT, PCNA, BLTP2, HDAC2, FUS, PTDSS1,
OVCA2, MTERF3, EIF2B3, MYO10, CBL, NPM3, NDUFB6, FGL1, DRAP1, C11orf68, ATF6, ZNF565, ZNF146, CLCN3, DDI2, CAB39L, GTF3C6, DLX5, TMEM242, TEFM, RAB30, PRDM5, CHKB, CALM1, TMEM70,
SH2B1, MFF, IRF2BPL, GTF2H2C_2, GTF2H2C, ARL5B, WNK2, SORBS2, MDP1, CALM2, NGEF, H4C11, ZFP36L1, TINF2, SH3BP5L, RIOK2, PGBD2, MRPL27, MRPL19, EME1, CCDC142, SLC4A11, PSMA1, NID1, LSM5,
FRYL, EIF4A3, DHRS4, CCNG2, AMBRA1, RPL41, RBM8A, PPP2R3A, LIMCH1, GCFC2, DHRS2, SLC25A34, SEC23A, LRRC37A3, BMS1, TPH2, HDAC4, SEZ6, IL6R, HMGB2, ESCO1, DHX8, CD59, TMX3, CCDC102B,
SH3TC2, PTPRR, ALAD, UBAP1, PLK3, MAZ, WASHC3, HECTD1, GANAB, CCDC12, SULT1A4, SULT1A3, KDSR, ZCWPW2, SNRPB2, MIA2, LARS1, DLC1, AZI2, NOC3L, NMI, NANOGNB, MRPL3, API5, RANBP2
